# SOX8 (SRY-box transcription factor 8)

Organism: Homo sapiens
Source: ChEA3 tissue library, skin
Content: genes co-expressed with the factor in samples of this tissue

Co-expressed genes (300):
SNX18P9, EFNA2, DKKL1, RP11-738O11.13, TIGD4, CCL25, CDHR5, OR1R1, HSD3BP4, ELK2BP, RP11-126O22.4, RP11-126O22.6, RP11-126O22.9, RP11-126O22.11, CDHR2, RP11-126O22.10, ALPI, CTD-2278I10.6, AC079776.6, CYP4F27P, C1QTNF8, GAGE13, RP11-261C10.8, GUCA2A, RARRES2P6,
POM121L3P, LCT, RNF186, KRT8P20, RP11-320N7.1, VN1R13P, ABCG8, MRPS21P1, MTTP, OR2R1P, KRT8P7, RP11-388G3.1, GAGE12H, RP11-164C12.1, CACYBPP3, APOA4, REG1B, SLC6A19, FOLH1, RP11-329N22.2, IGKV1OR10-1, C4orf51, RP11-486O13.3, PRAMEF31P, RP11-368M16.5,
MEP1A, SMIM24, ENPP7, ACY3, ASPNAT, POU3F3, RHBDF1P1, SERBP1P4, CRISP1, RP11-407N17.3, DPYS, CLRN3, ZC2HC1B, UGT2A3, RP11-166N6.3, CYP2C19, MEP1B, RP4-809F18.1, APOB, RPL13P4, RP11-433A19.2, GPA33, UGT2B17, RP11-494M8.1, NTSR2,
NES, Z83313.1, RP11-314A15.2, SI, OR8B12, LRRC55, POLR2MP1, AC010646.3, OLIG1, CSPG4P3Y, DPEP1, RBP2, PTPRZ1, LRRC4B, CSPG4P4Y, PEG10, SLC13A2, CUBNP2, CTB-23I7.2, TMEM151B, RP1-161N10.1, MSI1, ORM1, SEPTIN3, RP11-290H9.2,
IGFBPL1, CRISPLD1, FABP1, KRT8P31, PRTG, CNTFR, POU3F2, RP11-747H12.3, AC018892.9, AQP10, POU3F4, WSCD1, SOX3, BRSK2, GBX2, MTATP8P2, GUCA2B, SOX1, RP6-159A1.2, CRB2, RP11-1094M14.7, NKAIN4, MARCKSL1, RP11-216N14.5, SEMA5B,
EFCC1, CTNND2, GXYLT1P3, RP5-837I24.1, ARK2C, PREX1, KLHDC8A, IGDCC3, EN2, UTS2, RP5-916O11.3, LPL, ZNF402P, KCNH8, B4GALNT4, PHLPP1, ABTB2, AC108059.4, TUBB2B, BAAT, TOX3, DPYSL5, RP11-535M15.2, MGAT3, NCAN,
TLX1, GREB1, EPCIP, CPNE4, STMN3, SPSB4, PPBP, TMEM121B, APC2, BNIP5, CRMP1, COL2A1, MYO1A, CKS1BP6, NR0B2, GPM6B, PAICSP6, PRPF6, RP11-365H23.1, AOC1, RHBDL3, PCDH8, VCX, KCNQ2, RFX4,
YBX3P1, KLHL25, ALB, CTXN1, CELF3, DPYSL4, SCRT1, CTC-295J13.3, PASD1, PKDREJ, ILDR2, NXPH1, HNRNPUP1, CYCSP45, FGG, ST8SIA2, BTBD17, SHD, RP11-402P6.12, TRAPPC13P1, RGS16, PLCH1, PCDH19, PODXL2, CD300A,
LRIG1, RCC2P4, NEUROG2, SIPA1L2, CKB, ZBTB12, RP11-364B14.3, SORBS2, DTX4, GAGE2A, ADCY1, CYP3A4, MUC17, RHOT1P2, LYPD1, CBX3P1, OC90, CACNG4, SMOC1, TTYH1, CATSPERZ, CCDC177, DBX1, TRIB2, KCNC1,
MAGEL2, PTPRD, CTBP2P7, CNPY1, DOT1L, LY6H, ZNF423, TMEM200C, SNHG32, ALDOB, CACNG7, FIGNL2, CRABP1, PATZ1, TUBA1A, PLCG1, ISX, GAP43, NELL1, FGFBP3, RP11-566F5.1, LRRTM3, RP11-446H18.1, MEX3A, TAAR3P,
RP11-112J1.1, NRP2, DCHS1, CTC-398G3.6, PTN, CHRNB2, CBX2, FCAMR, FARP2, FREM1, KRT18P15, SOX11, SLC35F1, DCC, GSX1, TRIM9, OR13C6P, UBE2SP1, PAICSP4, SALL2, KCNK12, BASP1P1, FXYD6, ZNF853, MMD2,
CTD-2319I12.10, MYH10, PCDH15, FABP7, SHISA2, LAMA1, TSPAN11, C11orf86, RP4-595K12.2, SLC28A1, SMO, RGMA, DUSP4, NTS, ISYNA1, FAM222A, SOX21, ST6GALNAC5, WBP1, CPNE6, RP11-141P6.1, ASPDH, ADGRL2, GNG2, CADM4
